Organism: Homo sapiens
Source: Harmonizome dataset DISEASES Text-mining Gene-Disease Association Evidence Scores
Set type: disease
Association: gene-disease associations from automated text-mining of biomedical literature
Measurement: association by text-mining

Genes (496):
CD4, CCR5, ERVW-1, CARTPT, TAT, IL2, B2M, AGPS, ACTG1, CCR2, TNF, APOBEC3G, FYB1, TRIM5, F8, CXCL12, CD38, CD79A, HLA-B, ERAS, IFNA1, CCL3, ACOT1, CSF2, CCR3,
CCL3L1, ALB, AGAP3, CXCR4, IL1B, SRSF1, IL6, CCNT1, HCK, KIR2DL2, CACNA2D4, TRIM37, KIR3DL1, BST2, DHFR, HLA-C, PDE6D, MAPK1, CD68, B3GAT1, TOX4, HLA-A, IVD, IL4, CCL4,
PDLIM7, SRY, CD34, CDK9, CYP2B6, ADA, IL2RA, PSIP1, DCK, DHPS, PPIA, GPR15, IL10, CD69, F9, IDO1, CD40, ALPG, ALPP, ALPL, GYPC, CD209, FASLG, LCK, ATAD2,
IFNG, BCL6, ACSM4, CD19, CCL5, CYP51A1, IGHV3-9, PAK2, NCAM1, TGFB1, VIL1, CDCP2, CXCL10, CX3CR1, IL31RA, SAMHD1, NACA, PER1, CD40LG, DDN, CCL13, CCL4L1, RALA, IL7, POMC,
CCL2, PRF1, IL7R, POLR1H, EED, ABCB1, CCL4L2, CPZ, PPIG, CXCR6, TP53, MID2, FGF2, KNTC1, SELENOS, IGLV3-19, ICAM1, CYP3A4, CR1, KLRF1, DDI1, IL1A, TSG101, PRRC2A, LTA,
CCR1, CUL5, EXTL3, CMKLR2, NELFCD, SST, IARS1, PARD3B, PTPRC, CD80, IFNA2, METTL9, APOBEC3H, CARD17P, MPIG6B, WARS1, CD27, RNASEH2A, PACS1, CCR7, GTF2A2, CYLC1, CXCL8, IL3, IGF1,
OAT, MED12, SRC, CD5, CCR8, FICD, CXCL9, AHR, SH2D1A, CD8B, CD276, GOT2, FCGR1A, FBXO32, PROS1, BEGAIN, HLA-E, FN1, PNP, CD8A, CD86, GOT1, GPX4, GPX1, TFRC,
AICDA, PER2, CRP, FYN, VCAM1, CXCR3, DNAJC28, APOBEC3B, RSPO1, CSF3, CCNK, EPO, FTH1, FTL, GPX5, HLA-DRB1, CXCR5, TLR7, RGMA, BSN, IRF6, GPR160, IGHV4-39, NGF, CAT,
ECI2, PPP1R11, RNF39, CLEC4M, ITGAM, GC, CASP3, LYZ, VIP, TF, IL2RG, DTYMK, C6orf120, SOD2, TM9SF2, NDUFB9, TLR2, PIGN, EIF3F, FOXP3, SKAP2, GLB1, EXOC3, ITGAL, PCSK7,
NT5E, MGAM, ALLC, LAX1, LY6G6C, TNFRSF1A, ARL14, GET3, TLR4, IL10RA, ICAM3, IFNB1, HEXIM1, INS, CCL19, NT5C, GPAT3, CARD9, BCL2L1, RPIA, THY1, IFNGR1, NLN, SH3BP5, TNFSF10,
LTF, ANXA5, NR3C1, MOGS, PRKCD, IRF1, NUP153, PRIMA1, CD244, GFAP, REV3L, CD163, SPIN2B, PIDD1, DUT, ACCS, MBP, TLR9, PPT1, APOBEC3D, CD44, BAX, SPIN2A, KLRC1, GSTA1,
GPANK1, TXN, FCGR3A, CD83, FBLIM1, SELE, DCPS, VWF, HBA2, HAVCR2, GART, HSPD1, GSTA3, ARL5C, MRC1, SELL, GSTA2, MRAP, CTSC, GSTA4, OR4F29, NPS, GZMB, GATC, CD2,
CDC37L1, ACOT7, DEFB127, OXGR1, CDR1, S100A9, ISYNA1, APOLD1, MSTN, CYP11B1, CCL7, ADK, APLNR, FCAR, IL16, IL15, GRAP2, COLEC12, CCR4, DCLK3, PSMB11, CR2, TSPO, CCRL2, STAT1,
IL1RN, DOHH, HBA1, PER3, LAMP3, KLRK1, STAT3, CADM1, CX3CL1, DCLRE1C, ITGB3, JUN, TNFRSF1B, LARGE1, HVCN1, SIX2, FGD1, NDUFS3, CD28, STAT5A, NFKBIA, FOXG1, ACRV1, IL18, MIB2,
DECR1, CXCR1, PDGFB, TIA1, PAK1, IL4R, CALB1, GPN2, CACTIN, CTLA4, CD320, EZR, TNPO3, CD7, GCNT4, DGCR8, HBE1, CXCL13, NBPF15, AJAP1, TMEM11, RFXANK, NME3, CDA, NCR1,
VPS25, MGP, SLC25A18, FKBP9, TBC1D23, KHDRBS1, FKBP7, LRRC32, F3, DNAH8, HEY2, TYMS, MANEA, LAMP1, FKBP3, PRIM1, NBPF9, MTCH2, C20orf144, ASPRV1, REL, TAC1, TSNAX, TGFBRAP1, SPSB1,
METTL13, TLR8, KAT2B, GSS, CRH, FKBP6, TP63, CASP8, SUMF2, ALOX5, ISG20, SMUG1, SERPINB3, ACOT8, GCNT1, XPO1, PTMS, MARS1, PGM5, LAG3, DNTT, PSMA7, NFAT5, GH2, CD93,
CTSD, SP1, PRSS21, INVS, F2, HLA-G, CTSB, AKT1, LEP, IGHG4, CD1C, ACE, TTR, LYN, FLNA, ZNF175, HLA-DRB4, CD74, SERPIND1, NDUFS4, CDC42, PDPN, CD160, MAP2, SERPINA7,
IL17A, RNF125, MCM8, SH3BP2, ART5, POLG, RETREG1, SEPTIN7, SEMA6C, BORA, UNG, UPP1, PDCD7, TUB, PRKN, OR10K2, CCR6, VPS13D, REN, MYD88, BZW1, CYP2A6, CENPV, NMT1, SDF2,
TBCA, UGT1A1, MXD4, RNASE1, GNG12, CD22, TOX, CYP2C19, HS3ST3B1, CYB5B, KDR, RAG2, ARHGAP44, ACOD1, PARD6B, GPI, ATG16L2, RING1, CHMP2A, CXCR2, MMP11

Gene set: acquired immunodeficiency syndrome
A Human immunodeficiency virus infectious disease that results_in reduction in the numbers of CD4-bearing helper T cells below 200 per ┬ÁL of blood or 14% of all lymphocytes thereby rendering the subject highly vulnerable to life-threatening infections and cancers, has_material_basis_in Human immunodeficiency virus 1 or has_material_basis_in Human immunodeficiency virus 2, which are transmitted_by sexual contact, transmitted_by transfer of blood, semen, vaginal fluid, pre-ejaculate, or breast milk, transmitted_by congenital method, and transmitted_by contaminated needles. Opportunistic infections are common in people with AIDS. (Human Disease Ontology, DOID_635)
